Organism: Mus musculus
Source: Enrichr library KOMP2 Mouse Phenotypes 2022
Set type: genes associated with a phenotype
Resource: https://www.mousephenotype.org/

Genes (11):
- Sik3 (SIK family kinase 3)
- Sack1h (scaffolding CK1 anchoring protein H)
- Hbs1l (Hbs1-like (S. cerevisiae))
- Mmp20 (matrix metallopeptidase 20 (enamelysin))
- Fgd3 (FYVE, RhoGEF and PH domain containing 3)
- Arpc1b (actin related protein 2/3 complex, subunit 1B)
- Dph6 (diphthamine biosynthesis 6)
- Duoxa2 (dual oxidase maturation factor 2)
- Cog6 (component of oligomeric golgi complex 6)
- Ltn1 (listerin E3 ubiquitin protein ligase 1)
- Spred1 (sprouty protein with EVH-1 domain 1, related sequence)

Gene set: Increased CD4-positive, CD25-positive, Alpha-Beta Regulatory T Cell Number (MP:0010168)
